GO term: gastric inhibitory peptide receptor activity
Species: Danio rerio
Database: Gene Ontology annotations
Description: Combining with gastric inhibitory peptide (GIP) and transmitting the signal across the membrane to activate an associated G-protein.
Identifier: GO:0016519
Synonyms: GIP receptor activity; glucose-dependent insulinotropic polypeptide receptor activity
Parent terms: is a G protein-coupled receptor activity
Aspect: molecular function
Evidence codes: IBA biological aspect of ancestor; IEA electronic annotation

Genes annotated directly (3):
- gcgra (glucagon receptor a): enables, IEA
- gcgrb (glucagon receptor b): enables, IEA
- gipr (gastric inhibitory polypeptide receptor): enables, IEA; IBA
